GO term: negative regulation of osteoclast development
Species: Canis lupus familiaris
Database: Gene Ontology annotations
Description: Any process that stops, prevents or reduces the frequency, rate or extent of osteoclast development.
Identifier: GO:2001205
Synonyms: negative regulation of osteoclast cell development
Parent terms: is a negative regulation of osteoclast differentiation; is a regulation of osteoclast development
Regulates: negatively regulates osteoclast development
Aspect: biological process
Evidence codes: IEA electronic annotation

Genes annotated directly (2):
- FBXW7 (F-box and WD repeat domain containing 7): involved in, IEA
- FBN1 (fibrillin 1): involved in, IEA
